Organism: Saccharomyces cerevisiae S288C
Source: Gene Ontology annotations
Aspect: molecular function
Evidence codes: IBA biological aspect of ancestor; IDA direct assay; IEA electronic annotation; IMP mutant phenotype; RCA reviewed computational analysis

Genes annotated directly (1):
- PUT1: enables, IDA PMID:20450881; IMP PMID:387737; IEA; IBA; 2 more

GO term: proline dehydrogenase activity
Catalysis of the reaction: L-proline + a quinone = (S)-1-pyrroline-5-carboxylate + a quinol + H+.
Identifier: GO:0004657
Synonyms: proline oxidase activity
Parent terms: is a oxidoreductase activity, acting on the CH-NH group of donors, quinone or similar compound as acceptor
